Organism: Mus musculus
Source: miEAA, GO Annotations indirect mature

microRNAs (1):
- mmu-miR-199a-5p

microRNA set: induction of bacterial agglutination (GO:0043152)
